microRNA set: oxidation-reduction process
Species: Mus musculus
Database: miEAA, miRPathDB GO Biological process mature

microRNAs (5):
- mmu-miR-151-3p
- mmu-miR-3062-5p
- mmu-miR-378b
- mmu-miR-463-3p
- mmu-miR-501-5p
